GO term: surfactant homeostasis
Species: Mus musculus
Database: Gene Ontology annotations
Description: Any process involved in the maintenance of a steady-state level of a surface-active agent that maintains the surface tension of a liquid.
Identifier: GO:0043129
Parent terms: is a multicellular organismal-level chemical homeostasis
Child terms with annotated genes: surfactant secretion (4)
Aspect: biological process
Evidence codes: IBA biological aspect of ancestor; IDA direct assay; IEA electronic annotation; IGI genetic interaction; IMP mutant phenotype; ISO sequence orthology; ISS sequence or structural similarity

Genes annotated directly (21):
- Vegfa (vascular endothelial growth factor A): acts upstream of or within, IMP PMID:12053176
- Epas1 (endothelial PAS domain protein 1): acts upstream of or within, IMP PMID:12053176
- Mbl2 (mannose-binding lectin (protein C) 2): involved in, IBA
- Itgb6 (integrin beta 6): acts upstream of or within, IMP PMID:17641300
- Bpifa1 (BPI fold containing family A, member 1): involved in, ISS; IBA; IEA; ISO
- Pthlh (parathyroid hormone-like peptide): acts upstream of or within, IMP PMID:15162506
- Bpifa5 (BPI fold containing family A, member 5): involved in, IBA; ISO
- Ctsh (cathepsin H): involved in, ISS; IEA; ISO
- Adgrf5 (adhesion G protein-coupled receptor F5): acts upstream of or within, IMP PMID:23590306; IMP PMID:23684610; IMP PMID:28806758 | involved in, IMP PMID:23590306; IBA
- Lpcat1 (lysophosphatidylcholine acyltransferase 1): acts upstream of or within, IDA PMID:20018880
- Lamp3 (lysosomal-associated membrane protein 3): acts upstream of or within, IMP (occurs in lung) PMID:34161347
- Kdr (kinase insert domain protein receptor): acts upstream of or within, IMP PMID:12053176
- Napsa (napsin A aspartic peptidase): involved in, IEA; ISO
- Mbl1 (mannose-binding lectin (protein A) 1): involved in, IBA
- Abca3 (ATP-binding cassette, sub-family A member 3): involved in, IMP PMID:17142808; IMP PMID:17267394; IMP PMID:17577581; IMP PMID:28034695
- Sftpd (surfactant associated protein D): involved in, IMP PMID:9774472; ISS; IBA; ISO; 1 more
- Nkiras2 (NFKB inhibitor interacting Ras-like protein 2): acts upstream of or within, IGI with Nkiras1 PMID:25220458
- Tgfb1 (transforming growth factor, beta 1): acts upstream of or within, IDA PMID:17641300; IMP PMID:17641300
- Abca12 (ATP-binding cassette, sub-family A member 12): acts upstream of or within, IMP PMID:18632686
- Nkiras1 (NFKB inhibitor interacting Ras-like protein 1): acts upstream of or within, IGI with Nkiras2 PMID:25220458
- Rcn3 (reticulocalbin 3, EF-hand calcium binding domain): involved in, IMP PMID:26252542

Genes annotated directly: involved in, ISO (9):
- Fgf7 (fibroblast growth factor 7)
- Erbb4 (erb-b2 receptor tyrosine kinase 4)
- Oas1d (2'-5' oligoadenylate synthetase 1D)
- Oas1c (2'-5' oligoadenylate synthetase 1C)
- Oas1h (2'-5' oligoadenylate synthetase 1H)
- Oas1a (2'-5' oligoadenylate synthetase 1A)
- Pla2g4a (phospholipase A2, group IVA (cytosolic, calcium-dependent))
- Oas1e (2'-5' oligoadenylate synthetase 1E)
- Oas1f (2'-5' oligoadenylate synthetase 1F)

Further genes annotated to more specific terms (4):
- Nsf (N-ethylmaleimide sensitive fusion protein)
- Ptger2 (prostaglandin E receptor 2 (subtype EP2))
- Tmem63a (transmembrane protein 63a)
- Tmem63b (transmembrane protein 63b)
